congenital diarrhea
Homo sapiens, DISEASES (Jensen lab), knowledge channel; confidence from 1 to 5

A diarrhea that is characterized by frequent loose or liquid bowel movements where the disease is present from birth.

Identifier: DOID:0060774
Parent terms: is a physical disorder; is a diarrhea
Child terms with annotated genes: microvillus inclusion disease (2)

Genes annotated directly (2):
- MYO5B (myosin VB): confidence 5, MedlinePlus
- STX3 (syntaxin 3): confidence 5, MedlinePlus
